PBMC-L3-CD4+ Effector Memory T 1
Homo sapiens, Enrichr library Azimuth 2023

Set type: marker genes of a cell type
Resource: https://azimuth.hubmapconsortium.org/

Genes (9):
B2M, CCL5, DUSP2, GZMA, IL32, IL7R, ITGB1, KLRB1, SYNE2
